Gymnuromys roberti: curated Gene Ontology annotations
Source: UniProt-GOA
Evidence codes: ISS sequence or structural similarity

mitochondrial inner membrane (cellular component, GO:0005743)
- MT-CYB (Cytochrome b): located in, ISS
